demyelinating
Homo sapiens, Harmonizome dataset GeneRIF Biological Term Annotations

Set type: biological term
Association: gene-biological term associations from literature-supported statements describing functions of genes
Measurement: association by literature curation

Genes (53):
AQP4 ASCL1 CCL2 CD226 CD59 CEL CNTN2 CNTNAP2 CXCL10 EGR2 FCGR2B FGD4 GDAP1 GJB1 GJC2 GPC5 HLA-DRB1 HP IGFBP2 IL12A IL12B IL2RA IL7R IRF8 ITGA4
ITGB2 KLK6 LINGO1 MAG MMP12 MMP2 MOG MPZ NEFL NFASC PMP22 PRX PTPRZ1 SBF2 SCARB2 SH2D2A SLC12A6 SLC7A11 SOX17 SPAM1 STAT1 STAT3 TBX21 TNF TNFRSF19
TNFRSF1A TNFRSF1B TNFSF13B
